ovarian serous carcinoma
Homo sapiens, Rat Genome Database disease ontology annotations

An ovarian carcinoma that has material basis in the lining of the ovary and produces a serum-like fluid.

Identifier: DOID:0050933
Synonyms: serous carcinoma of ovary
Parent terms: is a ovarian carcinoma
Evidence codes: IAGP association of genotype and phenotype; IEP expression pattern

Genes annotated directly (7):
- EHF (ETS homologous factor): disease progression, IEP PMID:21855111
- NCAM1 (neural cell adhesion molecule 1): disease progression, IEP PMID:25455994
- PTEN (phosphatase and tensin homolog): exacerbates, IEP PMID:26166715
- CCNG1 (cyclin G1): severity, IEP PMID:30565428
- MAP2K4 (mitogen-activated protein kinase kinase 4): IAGP PMID:16627982
- ARHGEF10L (Rho guanine nucleotide exchange factor 10 like): susceptibility, IAGP PMID:29979793
- WT1 (WT1 transcription factor): IEP PMID:19856421
